# fatty acid metabolic process

Organism: Aspergillus nidulans FGSC A4
Source: Gene Ontology annotations
Aspect: biological process
Evidence codes: IBA biological aspect of ancestor; IDA direct assay; IEA electronic annotation; IMP mutant phenotype

The chemical reactions and pathways involving fatty acids, aliphatic monocarboxylic acids liberated from naturally occurring fats and oils by hydrolysis.

Genes annotated directly (10):
- ANIA_00257 (protein antA): acts upstream of or within, IMP PMID:18245820
- ANIA_01921 (protein pexK): acts upstream of or within, IMP PMID:18245820
- ANIA_04056 (protein pexB): acts upstream of or within, IMP PMID:20236327
- ANIA_08280 (medium-chain fatty acid-CoA ligase faaB): acts upstream of or within, IMP PMID:20354844
- ANIA_10215 (uncharacterized protein): acts upstream of or within, IMP PMID:18245820
- pex1 (AAA family ATPase peroxin 1): acts upstream of or within, IMP PMID:18245820
- pex13 (peroxin PEX13): acts upstream of or within, IMP PMID:18245820
- pex6 (AAA family ATPase peroxin 6): acts upstream of or within, IMP PMID:18245820
- pex7 (protein pexG): acts upstream of or within, IMP PMID:18245820
- ppoA: acts upstream of or within, IDA PMID:24695832 | involved in, IEA

Genes annotated directly: involved in, IBA (16):
- sidI (protein sidI)
- ANIA_05272 (uncharacterized protein)
- ANIA_05904 (uncharacterized protein)
- ANIA_01062 (acyl-CoA-binding domain-containing protein)
- ANIA_06444 (protein cicB)
- ANIA_02924 (uncharacterized protein)
- ANIA_07770 (SDR family oxidoreductase)
- ANIA_04827 (uncharacterized protein)
- ANIA_04659 (putative AMP-binding enzyme)
- ANIA_09401 (enoyl-)
- ANIA_01680 (uncharacterized protein)
- ANIA_10486 (putative NRPS-like enzyme)
- ANIA_10297 (uncharacterized protein)
- ANIA_04397 (acetate-CoA ligase fatD)
- ANIA_03417 (protein sgdD)
- ANIA_00562 (acyl-CoA synthetase)

Genes annotated directly: involved in, IEA (11):
ANIA_03782, ANIA_09297, ANIA_08921, ANIA_10471, ANIA_00824, ANIA_06765, ANIA_07238, ANIA_10287, ANIA_06215, ANIA_07008, ANIA_06752

Further genes annotated to more specific terms (150):
- acpA (acyl carrier protein)
- acuD
- acuE
- afoE
- afoG
- amdR (transcription factor amdR)
- AN5861
- ANIA_00026 (transcription factor domain-containing protein)
- ANIA_00370 (enoyl-CoA hydratase/isomerase family protein)
- ANIA_00372 (putative integral membrane protein)
- ANIA_00523 (protein pkdA)
- ANIA_00802 (phosphatidate phosphatase PAH1)
- ANIA_00868 (acyl-CoA thioesterase)
- ANIA_00981 (elongation of very long chain fatty acids protein)
- ANIA_01014 (ATP-binding cassette long-chain fatty acid transporter PXA2)
- ANIA_01037 (oleate delta-12 desaturase odeA)
- ANIA_01078 (enoyl-CoA hydratase/isomerase family protein)
- ANIA_01303 (protein scfA)
- ANIA_01548 (oxidoreductase, short chain dehydrogenase/reductase family)
- ANIA_01699 (putative acyl-CoA dehydrogenase)
- ANIA_01822 (SDR family NAD(P)-dependent oxidoreductase)
- ANIA_01834 (uncharacterized protein)
- ANIA_01886 (SDR family NAD(P)-dependent oxidoreductase)
- ANIA_01968 (trans-2-enoyl-CoA reductase (NADPH) TSC13)
- ANIA_02032 (protein pkhA)
- ANIA_02035 (protein pkhB)
- ANIA_02264 (uncharacterized protein)
- ANIA_02436 (ATP-citrate synthase subunit aclB)
- ANIA_02529 (enoyl-CoA hydratase/isomerase family protein)
- ANIA_02577 (putative peroxisomal dehydratase)
- ANIA_02716 (enoyl-CoA hydratase/isomerase family protein)
- ANIA_02762 (acyl-CoA dehydrogenase)
- ANIA_02896 (putative mitochondrial methylglutaconyl-CoA hydratase (Auh))
- ANIA_03230 (protein pkfA)
- ANIA_03273 (uncharacterized protein)
- ANIA_03318 (uncharacterized protein)
- ANIA_03386 (protein pkiA)
- ANIA_03612 (type I polyketide synthase)
- ANIA_03880 (acyl-CoA dehydrogenase family protein)
- ANIA_04009 (thiolase family protein)
- ANIA_04135 (stearoyl-CoA 9-desaturase sdeB)
- ANIA_04186 (SDR family NAD(P)-dependent oxidoreductase)
- ANIA_04245 (neutral/alkaline ceramidase)
- ANIA_04294 (ACP S-malonyltransferase)
- ANIA_05000 (hypothetical protein)
- ANIA_05028 (protein ppoC)
- ANIA_05192 (long-chain fatty acid transporter fatA)
- ANIA_05270 (acyl-CoA dehydrogenase family protein)
- ANIA_05287 (uncharacterized protein)
- ANIA_05373 (uncharacterized protein)
- ANIA_05402 (uncharacterized protein)
- ANIA_05646 (3-ketoacyl-coA thiolase peroxisomal A precursor)
- ANIA_05698 (thiolase family protein)
- ANIA_05852 (enoyl-CoA hydratase/isomerase family protein)
- ANIA_05877 (long-chain fatty acid transporter fatB)
- ANIA_05878 (putative peroxisomal 3-ketoacyl-coA thiolase (Kat1))
- ANIA_06051 (phytanoyl-CoA dioxygenase family protein)
- ANIA_06126 (acetyl-CoA carboxylase ACC1)
- ANIA_06279 (carnitine O-acetyltransferase acuJ)
- ANIA_06320 (protein ppoB)
- ANIA_06394 (acyl-CoA dehydrogenase family protein)
- ANIA_06431 (uncharacterized protein)
- ANIA_06435 (elongation of very long chain fatty acids protein)
- ANIA_06448 (protein pkbA)
- ANIA_06450 (uncharacterized protein)
- ANIA_06555 (putative hydrolase, alpha/beta fold family)
- ANIA_06639 (putative 2-methylcitrate dehydratase mcdB)
- ANIA_06649 (long-chain fatty acid transporter fatC)
- ANIA_06699 (electron transfer flavoprotein subunit alpha/FixB family protein)
- ANIA_06731 (stearoyl-CoA 9-desaturase sdeA)
- ANIA_06761 (acyl-CoA dehydrogenase family protein)
- ANIA_06762 (Zn(II)2Cys6 transcription factor)
- ANIA_06766 (uncharacterized protein)
- ANIA_06767 (enoyl-CoA hydratase/isomerase family protein)
- ANIA_06791 (type I polyketide synthase)
- ANIA_06918 (uncharacterized protein)
- ANIA_07071 (protein pkgA)
- ANIA_07204 (oleate delta-12 desaturase an2)
- ANIA_07287 (protein acuL)
- ANIA_07320 (acyl-CoA dehydrogenase family protein)
- ANIA_07434 (transcription factor domain-containing protein)
- ANIA_07489 (putative beta-ketoacyl synthase (Cem1))
- ANIA_07838 (uncharacterized protein)
- ANIA_07855 (uncharacterized protein)
- ANIA_07856 (uncharacterized protein)
- ANIA_07873 (tetrafunctional fatty acid synthase subunit atnM)
- ANIA_07880 (uncharacterized protein)
- ANIA_07903 (beta-ketoacyl)
- ANIA_08117 (elongation of very long chain fatty acids protein)
- ANIA_08620 (uncharacterized protein)
- ANIA_08743 (lipase family protein)
- ANIA_08810 (uncharacterized protein)
- ANIA_08910 (type I polyketide synthase)
- ANIA_08933 (uncharacterized protein)
- ANIA_09005 (type I polyketide synthase)
- ANIA_09041 (uncharacterized protein)
- ANIA_09128 (enoyl-CoA hydratase/isomerase family protein)
- ANIA_09138 (putative acetamidase)
- ANIA_09162 (acyl-CoA dehydrogenase family protein)
- ANIA_09241 (uncharacterized protein)
- ANIA_09245 (beta-ketoacyl synthase)
- ANIA_09407 (fatty acid synthase subunit fasA)
- ANIA_09408 (tetrafunctional fatty acid synthase subunit FAS1)
- ANIA_10005 (SDR family NAD(P)-dependent oxidoreductase)
- ANIA_10035 (uncharacterized protein)
- ANIA_10122 (SDR family NAD(P)-dependent oxidoreductase)
- ANIA_10169 (SDR family NAD(P)-dependent oxidoreductase)
- ANIA_10214 (indolepyruvate decarboxylase family protein)
- ANIA_10278 (electron transfer flavoprotein subunit beta/FixA family protein)
- ANIA_10308 (SDR family NAD(P)-dependent oxidoreductase)
- ANIA_10331 (Zn(II)2Cys6 transcription factor)
- ANIA_10430 (uncharacterized protein)
- ANIA_10512 (thiolase family protein)
- ANIA_10690 (SDR family NAD(P)-dependent oxidoreductase)
- ANIA_10747 (putative Patatin-like serine hydrolase)
- ANIA_10764 (chromatin-binding transcription regulator ADA2)
- ANIA_10834 (uncharacterized protein)
- ANIA_10841 (dodecenoyl-CoA isomerase)
- ANIA_10933 (SDR family NAD(P)-dependent oxidoreductase)
- ANIA_11027 (uncharacterized protein)
- ANIA_11191 (type I polyketide synthase)
- apdA
- apdG
- aptA
- ausA
- coaT (acetyl-CoA hydrolase ACH1)
- easB
- echA (enoyl-CoA hydratase echA)
- faa4 (long-chain fatty acid-CoA ligase FAA1)
- farA (protein farA)
- farB1 (protein farB)
- fma-PKS (polyketide synthase fmaB)
- kat1 (putative 3-ketoacyl-CoA ketothiolase (Kat1))
- mclA
- mcsA (citrate (Si)-synthase mcsA)
- mdpG
- mfp (bifunctional hydroxyacyl-CoA dehydrogenase/enoyl-CoA hydratase FOX2)
- micA
- orsA
- pkiB
- pkiC
- pxa1 (putative peroxisomal ABC transporter (PXA1))
- sdgA
- sidH (protein sidH)
- stcA
- stcJ
- stcK
- swoF
- swtcG
- wA

Identifier: GO:0006631
Synonyms: fatty acid metabolism
Parent terms: is a lipid metabolic process; is a monocarboxylic acid metabolic process
Child terms with annotated genes: very long-chain fatty acid metabolic process (11); long-chain fatty acid metabolic process (31); fatty acid biosynthetic process (72); fatty acid catabolic process (70); fatty acid oxidation (46); unsaturated fatty acid metabolic process (9); short-chain fatty acid metabolic process (10); medium-chain fatty acid metabolic process (1)
